TG(20:3(5Z,8Z,11Z)/22:1(13Z)/22:6(4Z,7Z,10Z,13Z,16Z,19Z))
Homo sapiens, Harmonizome dataset HMDB Metabolites of Enzymes

Link: http://www.hmdb.ca/metabolites/HMDB51119
Set type: metabolite
Association: protein-metabolite associations by manual literature curation
Measurement: association by literature curation

Genes (34):
APOA1, APOA4, APOA5, APOB, APOC3, APOE, CD36, CEL, CES1, CETP, CPT1A, CPT1B, CPT2, DGAT1, DGAT2, LIPA, LIPC, LIPE, LIPF, LIPG, LPL, MGLL, MOGAT1, MOGAT2, MOGAT3,
MTTP, P4HB, PLB1, PNLIP, PNLIPRP1, PNLIPRP2, PNPLA3, PNPLA4, SLC27A1
